# Kcnj16

Organism: Mus musculus
Source: miEAA, miRTarBase mature

microRNAs (14):
mmu-miR-149-5p, mmu-miR-1942, mmu-miR-466b-5p, mmu-miR-466c-5p, mmu-miR-466d-5p, mmu-miR-466h-5p, mmu-miR-466i-5p, mmu-miR-466j, mmu-miR-466k, mmu-miR-466l-5p, mmu-miR-466m-5p, mmu-miR-466n-5p, mmu-miR-466o-5p, mmu-miR-669m-5p
